Organism: Xenopus tropicalis
Source: Xenbase phenotype annotations

Genes whose perturbation gives this phenotype (10):
- arid4a (AT-rich interaction domain 4A): morpholino injection PMID:17112317
- vegt (vegt protein): morpholino injection PMID:17112317
- kmt5b (lysine methyltransferase 5B): morpholino injection PMID:17112317
- wnt8a (Wnt family member 8A): morpholino injection PMID:17112317
- bmp4 (bone morphogenetic protein 4): morpholino injection PMID:17112317
- nodal3 (nodal homolog 3, gene 1): morpholino injection PMID:17112317
- cep295 (centrosomal protein 295): morpholino injection PMID:17112317
- celsr1 (cadherin EGF LAG seven-pass G-type receptor 1): morpholino injection PMID:17112317
- dock7 (dedicator of cytokinesis 7): morpholino injection PMID:17112317
- smad10 (SMAD family member 10): morpholino injection PMID:17112317

Phenotype: abnormal ventral trunk morphology
Any unspecified morphological anomaly of the ventral trunk, such as, for example, abnormal shape or colour.
Identifier: XPO:0107404
Synonyms: abnormal morphology of ventral trunk
